Set: TG(24:1(15Z)/18:0/20:3n6)
Species: Homo sapiens
Database: Harmonizome dataset HMDB Metabolites of Enzymes
Link: http://www.hmdb.ca/metabolites/HMDB51969
Set type: metabolite
Association: protein-metabolite associations by manual literature curation
Measurement: association by literature curation

Genes (34):
LIPG PNLIPRP2 DGAT1 P4HB CD36 DGAT2 LIPF CEL MOGAT3 CPT1A APOA5 APOA4 APOB PNLIPRP1 PNPLA3 APOE LIPA CES1 APOA1 PLB1 MOGAT2 PNPLA4 CPT1B APOC3 LPL
LIPE CETP MGLL MTTP LIPC SLC27A1 MOGAT1 PNLIP CPT2
